muscular dystrophy-dystroglycanopathy type B4
Xenopus laevis, Alliance of Genome Resources disease annotations

A muscular dystrophy-dystroglycanopathy type B characterized by muscular dystropy resulting from impaired glycosylation of dystroglycan in the absence of intellectual impairment that has material basis in homozygous or compound heterozygous mutation in the FKTN gene on chromosome 9q31.2.

Identifier: DOID:0112379
Synonyms: congenital muscular dystrophy-dystroglycanopathy without impaired intellectual development, type B4; congenital muscular dystrophy, FKTN-related; MDDGB4; MUSCULAR DYSTROPHY-DYSTROGLYCANOPATHY (CONGENITAL WITHOUT INTELLECTUAL DISABILITY), TYPE B4; muscular dystrophy-dystroglycanopathy (congenital without mental retardation), type B, 4
Parent terms: is a autosomal recessive disease; is a muscular dystrophy-dystroglycanopathy type B
Evidence codes: IEA electronic annotation

Associated genes (1):
- fktn.S (fukutin S homeolog): implicated via orthology, IEA based on FKTN (Hsa)
